Organism: Mus musculus
Source: Gene Ontology annotations
Aspect: biological process
Evidence codes: IDA direct assay; IEA electronic annotation; IMP mutant phenotype

Genes annotated directly (6):
- Comt (catechol-O-methyltransferase): acts upstream of or within, IMP PMID:19139376; IMP PMID:19770404
- Edn1 (endothelin 1): involved in, IEA
- Npr2 (natriuretic peptide receptor 2): involved in, IMP PMID:31220449
- Slc12a3 (solute carrier family 12, member 3): involved in, IDA PMID:22846565
- Slc26a5 (solute carrier family 26, member 5): involved in, IEA
- Tgfb1 (transforming growth factor, beta 1): involved in, IEA

Further genes annotated to more specific terms (24):
Nefl, Hsf1, Slc34a1, Mapk13, Nfe2l2, Phex, Ank, Hnrnpa1, Lonrf2, Abcc6, Zc3h12a, Daxx, Fgfr3, Runx2, Nefh, Ednrb, Fgfr1, Enpp1, Atg7, Fgf23, Ifng, Alpl, Xpo1, Hnrnpd

GO term: response to salt
Any process that results in a change in state or activity of a cell or an organism (in terms of movement, secretion, enzyme production, gene expression, etc.) as a result of a salt stimulus.
Identifier: GO:1902074
Parent terms: is a response to chemical
Child terms with annotated genes: cellular response to salt (8); response to sodium arsenite (11); response to sodium phosphate (12)
